Disease: Von Willebrand disease type 1
Species: Homo sapiens
Database: Orphanet rare diseases and associated genes
Description: A form of von Willebrand disease (VWD) characterized by a bleeding disorder associated with a partial, quantitative plasmatic deficiency of an otherwise structurally and functionally normal von Willebrand factor (VWF).
Identifier: ORPHA:166078
Parent terms: is a Von Willebrand disease

Associated genes (1):
- VWF (von Willebrand factor): disease-causing germline mutation(s), PMID:20301765
